Disease: common bile duct neoplasm
Species: Rattus norvegicus
Database: Alliance of Genome Resources disease annotations
Description: Tumor or cancer of the COMMON BILE DUCT including the AMPULLA OF VATER and the SPHINCTER OF ODDI.
Identifier: DOID:4608
Synonyms: common bile duct neoplasms; neoplasm of common bile duct
Parent terms: is a biliary tract benign neoplasm; is a common bile duct disease; is a Bile Duct Neoplasms
Evidence codes: IEA electronic annotation

Associated genes (8):
- Apob (apolipoprotein B): marker via orthology, IEA based on APOB (Hsa)
- Fscn1 (fascin actin-bundling protein 1): marker via orthology, IEA based on FSCN1 (Hsa)
- Msln (mesothelin): marker via orthology, IEA based on MSLN (Hsa)
- Mtap (methylthioadenosine phosphorylase): marker via orthology, IEA based on MTAP (Hsa)
- Muc1 (mucin 1, cell surface associated): marker via orthology, IEA based on MUC1 (Hsa)
- Muc4 (mucin 4, cell surface associated): marker via orthology, IEA based on MUC4 (Hsa)
- Muc5ac (mucin 5AC, oligomeric mucus/gel-forming): marker via orthology, IEA based on MUC5AC (Hsa)
- Tymp (thymidine phosphorylase): marker via orthology, IEA based on TYMP (Hsa)
